Organism: Mus musculus
Source: Gene Ontology annotations
Aspect: biological process
Evidence codes: IMP mutant phenotype

Genes annotated directly (1):
- Stat1 (signal transducer and activator of transcription 1): acts upstream of or within, IMP PMID:22865856

GO term: negative regulation of macrophage fusion
Any process that stops, prevents, or decreases the frequency, rate or extent of macrophage fusion.
Identifier: GO:0034240
Parent terms: is a regulation of macrophage fusion; is a negative regulation of syncytium formation by plasma membrane fusion
Regulates: negatively regulates macrophage fusion
